Organism: Mus musculus
Source: miEAA, GO Annotations indirect mature

microRNAs (12):
- mmu-miR-1197-3p
- mmu-miR-149-5p
- mmu-miR-455-5p
- mmu-miR-17-5p
- mmu-miR-669m-3p
- mmu-miR-466n-3p
- mmu-miR-3968
- mmu-miR-139-5p
- mmu-miR-467f
- mmu-miR-466f-3p
- mmu-miR-501-5p
- mmu-miR-667-3p

microRNA set: negative regulation of trophoblast cell migration (GO:1901164)
